# negative regulation of chemotaxis

Organism: Homo sapiens
Source: Harmonizome dataset GO Biological Process Annotations 2015
Set type: biological process

Any process that stops, prevents, or reduces the frequency, rate or extent of the directed movement of a motile cell or organism in response to a specific chemical concentration gradient. (Gene Ontology, GO_0050922)

Genes (27):
NRP1, C5AR2, WNT5A, PLXNA3, THBS1, ROBO2, ELANE, NOTCH1, CCL2, PTPN2, GREM1, HRG, CXCL13, SLIT2, ANGPT2, PADI2, PTPRO, SEMA5A, C5, AIF1, SEMA3F, SEMA3A, MMP28, WNT3A, WNT3,
SLIT1, ROBO1

Link: http://amigo.geneontology.org/amigo/term/GO:0050922
